Organism: Escherichia coli K-12
Source: Gene Ontology annotations
Aspect: biological process
Evidence codes: EXP inferred from experiment; IBA biological aspect of ancestor; IEA electronic annotation

Genes annotated directly (5):
- pal (peptidoglycan-associated outer membrane lipoprotein Pal): acts upstream of or within, EXP PMID:32152098
- tolA (Tol-Pal system protein TolA): acts upstream of or within, EXP PMID:32152098
- tolB (Tol-Pal system periplasmic protein TolB): acts upstream of or within, EXP PMID:32152098 | involved in, IBA
- tolQ (Tol-Pal system protein TolQ): acts upstream of or within, EXP PMID:32152098
- tolR (Tol-Pal system protein TolR): acts upstream of or within, EXP PMID:32152098

Genes annotated directly: involved in, IEA (10):
ftsN, ftsQ, ftsZ, minC, yihA, zapA, zapB, zapC, zapD, zipA

Further genes annotated to more specific terms (11):
- ftsL (cell division protein FtsL)
- slmA (nucleoid occlusion factor SlmA)
- ftsB (cell division protein FtsB)
- ftsA (cell division protein FtsA)
- ftsK (cell division DNA translocase FtsK)
- minD (Z-ring positioning protein MinD)
- ftsW (peptidoglycan glycosyltransferase FtsW)
- ftsE (cell division protein FtsE)
- minE (Z-ring positioning protein MinE)
- ftsX (cell division protein FtsX)
- ftsI (peptidoglycan DD-transpeptidase FtsI)

GO term: cell septum assembly
The assembly and arrangement of a cellular component that is composed of peptidoglycan and often chitin in addition to other materials and usually forms perpendicular to the long axis of a cell or hypha. It grows centripetally from the cell wall to the center of the cell and often functions in the compartmentalization of a cell into two daughter cells.
Identifier: GO:0090529
Synonyms: cell septum assembly involved in cell cycle cytokinesis
Parent terms: is a cellular component assembly; is a cytokinetic process
Child terms with annotated genes: division septum assembly (17)
